Organism: Caenorhabditis elegans
Source: Alliance of Genome Resources disease annotations
Evidence codes: IEA electronic annotation

Associated genes (1):
- eat-6 (Sodium/potassium-transporting ATPase subunit alpha): implicated via orthology, IEA based on ATP1A2 (Hsa)

Disease: developmental and epileptic encephalopathy 98
A developmental and epileptic encephalopathy characterized by onset of seizures in the first decade associated with variable global developmental delay that has material basis in heterozygous mutation in the ATP1A2 gene on chromosome 1q23.
Identifier: DOID:0070384
Synonyms: DEE98; early infantile epileptic encephalopathy 98
Parent terms: is a autosomal dominant disease; is a developmental and epileptic encephalopathy
